Disease: Plasmodium vivax malaria
Species: Rattus norvegicus
Database: Rat Genome Database disease ontology annotations
Description: A malaria that is caused by the protozoan parasite Plasmodium vivax, which induces paroxysms at 48-hour intervals.
Identifier: DOID:12978
Synonyms: malaria by Plasmodium vivax; vivax malaria
Parent terms: is a malaria
Evidence codes: ISO sequence orthology

Genes annotated directly (2):
- Ackr1 (atypical chemokine receptor 1 (Duffy blood group)): ISO from OMIM; ISO from ClinVar PMID:24033266
- Epha2 (Eph receptor A2): ISO from CTD PMID:36513700
